abnormal regulation of establishment or maintenance of cell polarity
Schizosaccharomyces pombe, PomBase single-locus phenotype annotations

A regulation phenotype observed in the vegetative growth phase of the life cycle in which regulation of the establishment or maintenance of cell polarity is abnormal.

Identifier: FYPO:0000191
Synonyms: abnormal regulation of establishment or maintenance of cell polarity during vegetative growth
Parent terms: is a regulation phenotype during vegetative growth; is a abnormal cellular process during vegetative growth
Child terms with annotated genes: abnormal NETO (44)

Genes whose perturbation gives this phenotype (1):
- myo1 (myosin I myo1): myo1delta (deletion, microscopy) PMID:39012625

Further genes annotated to more specific terms (44):
- btn1 (battenin CLN3 family protein)
- tea4 (tip elongation aberrant protein Tea4)
- eng1 (cell septum surface endo-1,3-beta-glucanase Eng1)
- spn4 (septin Spn4)
- gef1 (RhoGEF for Cdc42 (Gef1))
- rpl3001 (60S ribosomal protein eL30)
- cdc10 (DNA-binding transcription factor, MBF transcription factor complex subunit Cdc10)
- tbf1 (DNA-binding factor Trf1)
- kin1 (MARK/PAR-1 kinase Kin1)
- ssa2 (heat shock protein Ssa2)
- kap111 (karyopherin Kap111)
- syt22 (guanyl-nucleotide exchange factor)
- hsf1 (DNA-binding transcription factor Hsf1)
- cdc42 (Rho family GTPase Cdc42)
- cki3 (serine/threonine protein kinase (CK1 family) Cki3)
- cdc15 (F-BAR domain protein Cdc15)
- vps24 (ESCRT-III subunit protein VPS24)
- tip1 (CLIP170 family protein Tip1)
- cyk3 (cytokinesis protein Cyk3)
- amo1 (nuclear rim protein Amo1)
- pom1 (DYRK family cell polarity protein kinase Pom1)
- mob2 (protein kinase activator Mob2)
- mid2 (septin ring organizing protein)
- arf6 (ADP-ribosylation factor-like protein Arf6)
- end4 (clathrin adaptor End4)
- cdc2 (cyclin-dependent protein kinase Cdk1/Cdc2)
- yaf9 (NuA4 and Swr1 complex YEATS family subunit Yaf9)
- nop52 (Nop52 family nucleolar protein)
- shk1 (PAK-like kinase Shk1)
- spn1 (septin Spn1)
- rgf1 (RhoGEF family guanine nucleotide exchange factor Rgf1)
- plo1 (Polo kinase Plo1)
- ssp1 (calcium/calmodulin-dependent (CaMKK) protein kinase Ssp1)
- agn1 (cell wall glucan endo-1,3-alpha-glucosidase Agn1)
- dma1 (mitotic spindle checkpoint ubiquitin ligase Dma1)
- sst2 (AMSH-like ubiquitin-specific protease)
- ash2 (Set1C complex and Lid2 complex subunit Ash2-trithorax family)
- ucp3 (GTPase-activating protein Ucp3)
- mas5 (DNAJ domain-containing protein Mas5)
- tea3 (cell end marker Tea3)
- pps1 (CDP-diacylglycerol-serine O-phosphatidyltransferase Pps1)
- tea1 (cell end marker Tea1)
- fic1 (contractile ring-membrane anchor Fic1)
- imp2 (F-BAR domain protein Imp2)
